16964388-Table3
Homo sapiens, Harmonizome dataset GeneSigDB Published Gene Signatures

Study: PMID:16964388
Link: http://genesigdb.org/genesigdb/signaturedetail.jsp?signatureId=16964388-Table3
Set type: PubMedID
Association: gene-PubMedID associations by PubMedID of publication reporting gene signature
Measurement: association by data aggregation

Genes (30):
- NDUFB4 (NADH:ubiquinone oxidoreductase subunit B4)
- MRPS9 (mitochondrial ribosomal protein S9)
- CAP2 (cyclase associated actin cytoskeleton regulatory protein 2)
- DPP7 (dipeptidyl peptidase 7)
- CCDC167 (coiled-coil domain containing 167)
- DUSP2 (dual specificity phosphatase 2)
- MRPS17 (mitochondrial ribosomal protein S17)
- RSRC1 (arginine and serine rich coiled-coil 1)
- MRPS24 (mitochondrial ribosomal protein S24)
- ACAT2 (acetyl-CoA acetyltransferase 2)
- ALDH9A1 (aldehyde dehydrogenase 9 family member A1)
- ZNF180 (zinc finger protein 180)
- PSMD1 (proteasome 26S subunit, non-ATPase 1)
- SNRPC (small nuclear ribonucleoprotein polypeptide C)
- STC2 (stanniocalcin 2)
- BOLA3 (bolA family member 3)
- HSPA4 (heat shock protein family A (Hsp70) member 4)
- ACADVL (acyl-CoA dehydrogenase very long chain)
- LRRC59 (leucine rich repeat containing 59)
- WDR12 (WD repeat domain 12)
- CCT6A (chaperonin containing TCP1 subunit 6A)
- CDCA2 (cell division cycle associated 2)
- PSMD14 (proteasome 26S subunit, non-ATPase 14)
- MPZL1 (myelin protein zero like 1)
- LDHB (lactate dehydrogenase B)
- INTS13 (integrator complex subunit 13)
- LSM7 (LSM7 homolog, U6 small nuclear RNA and mRNA degradation associated)
- PTGDS (prostaglandin D2 synthase)
- RBBP7 (RB binding protein 7, chromatin remodeling factor)
- ZNF155 (zinc finger protein 155)
